# TG(22:1(13Z)/14:1(9Z)/20:3n6)

Organism: Homo sapiens
Source: Harmonizome dataset HMDB Metabolites of Enzymes
Set type: metabolite
Association: protein-metabolite associations by manual literature curation
Measurement: association by literature curation

Genes (34):
- APOA1 (apolipoprotein A1)
- APOA4 (apolipoprotein A4)
- APOA5 (apolipoprotein A5)
- APOB (apolipoprotein B)
- APOC3 (apolipoprotein C3)
- APOE (apolipoprotein E)
- CD36 (CD36 molecule (CD36 blood group))
- CEL (carboxyl ester lipase)
- CES1 (carboxylesterase 1)
- CETP (cholesteryl ester transfer protein)
- CPT1A (carnitine palmitoyltransferase 1A)
- CPT1B (carnitine palmitoyltransferase 1B)
- CPT2 (carnitine palmitoyltransferase 2)
- DGAT1 (diacylglycerol O-acyltransferase 1)
- DGAT2 (diacylglycerol O-acyltransferase 2)
- LIPA (lipase A, lysosomal acid type)
- LIPC (lipase C, hepatic type)
- LIPE (lipase E, hormone sensitive type)
- LIPF (lipase F, gastric type)
- LIPG (lipase G, endothelial type)
- LPL (lipoprotein lipase)
- MGLL (monoglyceride lipase)
- MOGAT1 (monoacylglycerol O-acyltransferase 1)
- MOGAT2 (monoacylglycerol O-acyltransferase 2)
- MOGAT3 (monoacylglycerol O-acyltransferase 3)
- MTTP (microsomal triglyceride transfer protein)
- P4HB (prolyl 4-hydroxylase subunit beta)
- PLB1 (phospholipase B1)
- PNLIP (pancreatic lipase)
- PNLIPRP1 (pancreatic lipase related protein 1)
- PNLIPRP2 (pancreatic lipase related protein 2 (gene/pseudogene))
- PNPLA3 (patatin like domain 3, 1-acylglycerol-3-phosphate O-acyltransferase)
- PNPLA4 (patatin like domain 4, phospholipase and triacylglycerol lipase)
- SLC27A1 (solute carrier family 27 member 1)

Link: http://www.hmdb.ca/metabolites/HMDB51532
